Organism: Rattus norvegicus
Source: Reactome, Enrichment Map gene sets
Note: members projected from human orthologs

Genes (12):
- Pik3cb (phosphatidylinositol-4,5-bisphosphate 3-kinase, catalytic subunit beta)
- Grb2 (growth factor receptor bound protein 2)
- Shc1 (SHC adaptor protein 1)
- Alkal1 (ALK and LTK ligand 1)
- Pik3r1 (phosphoinositide-3-kinase regulatory subunit 1)
- Pik3ca (phosphatidylinositol-4,5-bisphosphate 3-kinase, catalytic subunit alpha)
- Irs1 (insulin receptor substrate 1)
- Ltk (leukocyte receptor tyrosine kinase)
- Tnk2 (tyrosine kinase, non-receptor, 2)
- Pik3r2 (phosphoinositide-3-kinase regulatory subunit 2)
- Alkal2 (ALK and LTK ligand 2)
- Sos1 (SOS Ras/Rac guanine nucleotide exchange factor 1)

Pathway: Signaling by LTK
Identifier: 10187187
